GO term: oxidoreductase activity
Species: Bos taurus
Database: Gene Ontology annotations
Description: Catalysis of an oxidation-reduction (redox) reaction, a reversible chemical reaction in which the oxidation state of an atom or atoms within a molecule is altered. One substrate acts as a hydrogen or electron donor and becomes oxidized, while the other acts as hydrogen or electron acceptor and becomes reduced.
Identifier: GO:0016491
Synonyms: redox activity
Parent terms: is a catalytic activity
Child terms with annotated genes: monooxygenase activity (113); steroid dehydrogenase activity (30); oxidoreductase activity, acting on CH-OH group of donors (123); oxidoreductase activity, acting on the CH-CH group of donors (53); oxidoreductase activity, acting on the CH-NH2 group of donors (21); oxidoreductase activity, acting on the CH-NH group of donors (24); oxidoreductase activity, acting on NAD(P)H (56); oxidoreductase activity, acting on other nitrogenous compounds as donors (11); oxidoreductase activity, acting on a sulfur group of donors (55); oxidoreductase activity, acting on a heme group of donors (8); oxidoreductase activity, acting on diphenols and related substances as donors (4); oxidoreductase activity, acting on peroxide as acceptor (40); oxidoreductase activity, acting on single donors with incorporation of molecular oxygen (24); oxidoreductase activity, acting on paired donors, with incorporation or reduction of molecular oxygen (189); oxidoreductase activity, acting on superoxide radicals as acceptor (5); oxidoreductase activity, acting on metal ions (18); oxidoreductase activity, acting on CH or CH2 groups (11); oxidoreductase activity, acting on iron-sulfur proteins as donors (2); oxidoreductase activity, acting on the aldehyde or oxo group of donors (36); oxidoreductase activity, acting on phosphorus or arsenic in donors (2); oxidoreductase activity, acting on X-H and Y-H to form an X-Y bond (4); dioxygenase activity (89); transmembrane monodehydroascorbate reductase activity (2)
Aspect: molecular function
Further genes annotated only to more specific terms: 455
Evidence codes: IBA biological aspect of ancestor; IEA electronic annotation; ISS sequence or structural similarity; NAS non-traceable author statement; TAS traceable author statement

Genes annotated directly (8):
- ADI1 (acireductone dioxygenase 1): enables, IEA; ISS
- APEX1 (apurinic/apyrimidinic endodeoxyribonuclease 1): enables, IEA; ISS
- MICAL2 (microtubule associated monooxygenase, calponin and LIM domain containing 2): enables, ISS
- MMACHC (metabolism of cobalamin associated C): enables, IEA; ISS
- NDUFA7 (NADH:ubiquinone oxidoreductase subunit A7): enables, NAS PMID:12837546
- NDUFAB1 (NADH:ubiquinone oxidoreductase subunit AB1): enables, TAS PMID:16109413
- SCD (stearoyl-CoA desaturase): enables, ISS; IEA
- SCD5 (stearoyl-CoA desaturase 5): enables, ISS; IEA

Genes annotated directly: enables, IEA (187):
LOC782884, CYP1A1, LDHC, PTGR3, ADH6, PXDN, HAO1, PRDX1, LOC782061, CYB561, CYB5R2, CRYZ, PRDX2, PAOX, HIBADH, ALOX5, MAOB, AKR1C4, GFER, ALDH1L1, AOX2, TP53I3, ALOX15B, XDH, EHHADH,
AKR1D1, ALOX12E, PPOX, PYROXD2, MTRR, A0ABI0P1I9, NOS2, RNLS, LOC523510, SDHB, GMPR2, LOC508879, IL4I1, FADS3, FADS2, LOC112449293, ALDH1L2, AKR1A1, SDHA, PYROXD1, CYB561D1, CYB5R5, GMPR, CRYL1, NOS3,
DLD, GFUS, QSOX1, A0A3Q1NDB1, CYTB, ALDH7A1, HADHA, IMPDH1, FASN, MPO, DPYD, LOC132342107, NDUFS1, LOC132342089, MDH1, LOC132342088, VAT1, OSGIN1, DUOX2, NOX3, NOX5, TXNRD3, GULO, AKR1B1, AIFM1,
LDHAL6B, UEVLD, PIPOX, 20ALPHA-HSD, NQO2, FRRS1, BBOX1, ALDH1A1, ALDH1B1, QSOX2, ALDH5A1, ALOX12B, MECR, ALDH2, ACOX2, ALDH1A2, ALDH4A1, ADH5, HEPH, GSR, TMLHE, GSTO2, ALOX12, OXNAD1, A0A3Q1LY19,
DCT, ALDH9A1, TYRP1, ADH4, AKR1C3, ASPDH, A0A3Q1LS03, CRYZL1, DHFR, KDM4B, PRDX4, ALDH3B1, AOX4, AKR1E2, AIFM2, RRM2, SNCA, CYP1A2, CYB561A3, ACOX1, A0AAA9SEY3, ADH1C, ALDH3A2, CYB5R3, PTGR1,
IMPDH2, KDM1A, ADHFE1, ALDH1A3, COX2, LOC506594, POR, CYB5R1, FADS1, RRM2B, NOX4, HADH, MAOA, PYCR1, FDXR, AOX1, SORD, F8, PRDX6, ALOXE3, HAO2, ALDH6A1, CYBRD1, TYR, NOX1,
NDUFV2, GSTK1, ADH7, LOC785762, TXNRD1, ALDH18A1, LDHB, HEPHL1, SQOR, KDM1B, VAT1L, ALDH3A1, CYB561D2, PRDX5, AIFM3, SUOX, DUOX1, MDH2, RTN4IP1, FADS2B, PRDX3, F1MZA0, ALDH8A1, GLUD1, PYCR2,
CYB5R4, NNT, A0A3Q1M4R3, TXNRD2, ALDH16A1, NOS1, SMOX, LOC538060, AKR1B10, FADS6, LDHA, CYBB

Genes annotated directly: enables, IEA; IBA (5):
- CP (ceruloplasmin)
- CRYZL2 (crystallin zeta like 2)
- IYD (iodotyrosine deiodinase)
- LOC100299281
- NDOR1 (NADPH dependent diflavin oxidoreductase 1)

Genes annotated directly: enables, IBA (10):
COQ6 CYGB CYP51A1 DHRS13 HEATR4 HSD11B1L HSD17B12 RDH12 SELENOF UQCRFS1
